Compounds and their targets, Probes & Drugs
Organism: Homo sapiens

PD218565: PDE4B (biochemical pActivity 5.13); PDE4D (biochemical pActivity 4.31)
PD128879: PDE4B (biochemical pActivity 5.39); PDE7A (biochemical pActivity 8.06; cellular pActivity 8.06)
GSK-325971A: PDE4B (biochemical pActivity 5.4); NR3C1 (cellular pActivity 6.7); PGR (cellular pActivity 5.9)
PD217855: PDE4B (biochemical pActivity 5.45)
CDP-840: PDE4B (biochemical pActivity 5.98); PDE4A (biochemical pActivity 7.76)
VINPOCETINE: PDE4B (biochemical pActivity 6.0)
PDE4B-IN-3: PDE4B (biochemical pActivity 6.03)
PD227169: PDE4B (biochemical pActivity 6.13)
PD218386: PDE4B (biochemical pActivity 6.2)
GYKI-13380: PDE4B (biochemical pActivity 6.35)
PD007742: PDE4B (biochemical pActivity 6.46); PDE4D (biochemical pActivity 6.8; cellular pActivity 6.8)
PD038437: PDE4B (biochemical pActivity 6.51); PDE4D (biochemical pActivity 6.57; cellular pActivity 6.57)
ICX5609078: PDE4B (biochemical pActivity 6.74)
ICX5609195: PDE4B (biochemical pActivity 6.96)
ICX5609079: PDE4B (biochemical pActivity 7.05)
Phosphodiesterase 4 Inhibitor: PDE4B (biochemical pActivity 7.48; cellular pActivity 7.48); PDE4D (biochemical pActivity 7.68; cellular pActivity 7.68)
PDE4B modulator-1: PDE4B (biochemical pActivity 8.24); PDE4D (biochemical pActivity 7.28); PDE4A (biochemical pActivity 7.32)
PD183231: PDE4B (cellular pActivity 10.15); PDE4A (cellular pActivity 10.15)
PD219089: PDE4B (cellular pActivity 4.58); PDEB1 (cellular pActivity 5.0)
PD005791: PDE4B (cellular pActivity 8.5)
PD059676: PDE4B (inhibitor)
LIRIMILAST: PDE4B (inhibitor); PDE4D (inhibitor); PDE4A (inhibitor)
AN2898: PDE4B (inhibitor; biochemical pActivity 7.22; cellular pActivity 6.62); PDE4A (inhibitor); PDE4D (inhibitor)
Nerandomilast: PDE4B (inhibitor; biochemical pActivity 8.14)
PF-06445974: PDE4C (biochemical pActivity 7.77); PDE4A (biochemical pActivity 8.33); PDE4D (biochemical pActivity 7.44)
PD006348: PDE4D (biochemical pActivity 4.09; cellular pActivity 4.09); PDE4B (biochemical pActivity 4.22)
WAY-637475: PDE4D (biochemical pActivity 4.11); PDE4B (biochemical pActivity 4.92)
ZALTOPROFEN: PDE4D (biochemical pActivity 4.62); PTGS2 (biochemical pActivity 5.3); OPRK1 (biochemical pActivity 4.62)
IRSOGLADINE: PDE4D (biochemical pActivity 4.67); HTR2B (cellular pActivity 4.66)
Toddaculin: PDE4D (biochemical pActivity 5.0)
LACTITOL: PDE4D (biochemical pActivity 5.0); HTR1A (cellular pActivity 4.57)
AZOSEMIDE: PDE4D (biochemical pActivity 5.11); PDE3A (biochemical pActivity 4.72); PTGS1 (biochemical pActivity 4.72)
(S)-Gebr32a: PDE4D (biochemical pActivity 5.2)
A 33: PDE4D (biochemical pActivity 5.74); PDE4B (biochemical pActivity 7.54; cellular pActivity 7.5)
PD006191: PDE4D (biochemical pActivity 5.7; cellular pActivity 5.7); PDE4B (biochemical pActivity 5.23)
PD217797: PDE4D (biochemical pActivity 5.82)
KUWANON E: PDE4D (biochemical pActivity 5.9); ATP2A1 (cellular pActivity 4.54)
MR-L2: PDE4D (biochemical pActivity 5.92)
CAY10795: PDE4D (biochemical pActivity 5.92); HPGD (biochemical pActivity 6.96); ACHE (biochemical pActivity 5.27)
PD216758: PDE4D (biochemical pActivity 6.19); PDE4A (biochemical pActivity 6.19)
